Relations of Homo sapiens CREB3 in MSigDB transcription factor motif sets, through Pathway Commons

CREB3 has its expression controlled by ELF1; ELF2; ESR1; ESRRA; ETS2; GABPA; GABPB2; GATA1; GATA4; GTF3A; HIF1A; PAX4; PITX2; SP1; SPI1.